Organism: Saccharomyces cerevisiae S288C
Source: Saccharomyces Genome Database phenotype annotations

Genes whose perturbation gives this phenotype (1):
- UBR1 (E3 ubiquitin-protein ligase UBR1): null, classical genetics, degradation of Tpk2p is impaired in the presence of an Hsp90p inhibitor; similar effects on Cdc28p,  PMID:20462952

Phenotype: protein/peptide accumulation: increased (geldanamycin)
Parent terms: is a protein/peptide accumulation: increased
